Organism: Aspergillus nidulans FGSC A4
Source: Gene Ontology annotations
Aspect: cellular component
Evidence codes: IEA electronic annotation

Genes annotated directly (1):
- rai1: part of, IEA

GO term: RNA polymerase II termination complex
A conserved protein complex capable of 5'-3' exoribonuclease activity. It is able to promote RNA polymerase II (RNAPII) transcription termination by degrading pre-mRNA from the newly formed 5' phosphorylated end.
Identifier: GO:0110103
Synonyms: TXT complex
Parent terms: is a nuclear protein-containing complex; is a phosphatase complex; is a exoribonuclease complex
